Organism: Homo sapiens
Source: Harmonizome dataset HPO Gene-Disease Associations
Set type: phenotype
Association: gene-phenotype associations by mapping disease genes to disease phenotypes
Measurement: association by data aggregation

Genes (16):
KCNA5, DSC2, SCN5A, TMEM43, PKP2, SDHB, DSG2, SDHD, JPH2, KCNH2, ISCU, SCN9A, PRKAG2, SDHC, CNBP, KCNJ2

Gene set: palpitations
A sensation that the heart is pounding or racing, which is a non-specific sign but may be a manifestation of arrhythmia. (Human Phenotype Ontology, HP_0001962)
Link: http://compbio.charite.de/hpoweb/showterm?id=HP:0001962
